Organism: Mus musculus
Source: Mouse Genome Informatics, Mammalian Phenotype annotations of single-gene genotypes

Genes whose perturbation gives this phenotype (1):
- Trim29 (tripartite motif-containing 29): Trim29<tm1a(EUCOMM)Wtsi>/Trim29<tm1a(EUCOMM)Wtsi> PMID:38664417

Phenotype: decreased fetal cardiomyocyte apoptosis
reduction in the number of fetal cardiomyocytes undergoing programmed cell death
Identifier: MP:0011393
Synonyms: decreased fetal cardiomyoblast apoptosis; decreased foetal cardiomyoblast apoptosis; decreased foetal cardiomyocyte apoptosis; reduced fetal cardiomyoblast apoptosis; reduced fetal cardiomyocyte apoptosis; reduced foetal cardiomyoblast apoptosis
Parent terms: is a decreased cardiomyocyte apoptosis; is a abnormal fetal cardiomyocyte apoptosis
